Transcription factor: Runx2 (runt related transcription factor 2) (part 2 of 4)
Species: Mus musculus
Database: TFLink, small- and large-scale evidence

Targets, continued:
Fam186b, Cadm4, Zfp397, Ankrd46, Dbn1, Dars1, Paics, Ldah, Ccdc50, Tmem25, Scml4, Fkbp4, Cbx4, Gm29394, Snx19, Msh4, Rufy2, Cd36, Rps24, Riox2, Cd84, Reln, Ephb4, Kcnj4, Ptpn2,
Klhl24, Cnpy1, Abcb1a, Gba1, Hltf, Slc25a10, Pagr1b, Dlg1, Alg12, Ces1a, Mthfsd, Paqr6, Chrm3, Nt5dc1, Tekt1, Phlpp2, Zcchc4, Sucla2, Zdhhc18, Nkx6-1, Shfl, Aco1, Dnmt3l, Tlcd3b, Numb,
Topbp1, Rhbdf1, Rtn4ip1, Eif4h, Syt7, Coq3, L3hypdh, Fhdc1, Ly6g5b, Gm19426, Dtx2, Fgf3, Map4k1, Sharpin, BC024139, Bcar3, Slc25a3, Foxred2, Gga3, Ccl27a, Kmt2d, Tubg1, Ippk, Hoxb3, Tbx19,
Eif5, Fermt1, Med8, Exo5, Edn1, Snrpc, Msl1, Ptprd, Farp1, Ndufa10, Sh3rf1, Ajuba, Zfp467, Trbv1, Golph3, Ctnnbl1, Tmem41b, R3hdm4, Slc38a6, Igkv12-38, Tyw3, Usp13, Mtus2, Ism1, Igkv5-39,
Park7, Adamts9, Psmd6, Eef1e1, Il17rd, Plscr2, Itsn2, Frat2, Hyal1, Mrpl37, 4930519P11Rik, Polr2m, Gdi2, Alkbh8, Pakap, Arhgef11, Cdc5l, Arb2a, Rplp1, Pwwp2a, Nup107, Cox19, Gm14322, Il17d, Ccdc121,
Jagn1, Tstd3, Plp2, Magea2, Copg1, Ak4, Ankrd10, Galntl5, Bola3, Gramd1a, Gsdmd, Cpsf7, Tmem88, Ltn1, Ern1, Bdh1, Spats2, Cxadr, Dcbld1, Pard3, Smpd2, Mtco2, Morc2a, Hgh1, Tcirg1,
Cnr1, Fundc2b, Sdcbp, Osbpl5, Scimp, Gpbp1, Jade2, Lrp1, Chpt1, Dnajc18, Impa2, Acer2, Slc2a9, Atp5f1b, Ddx20, Mtcl2, Gpc4, Dmxl1, Gsr, Gsta4, Rrp15, Cnksr1, Manbal, Vps33a, Pip4k2a,
Pacsin2, Uxs1, Lix1l, Zscan22, Scn3b, Zranb3, Btbd1, Dennd5a, Aicda, D3Ertd751e, Pgd, Nckap5l, Nopchap1, Eml4, Rybp, Ints10, Nceh1, Phf14, Pdcl3, Phgr1, Tjp2, Sfxn1, Lect2, Gfus, Ampd1,
Gem, Ngdn, Nsrp1, Klra17, Sema3c, Polr2j, Ggt7, Tceal1, Ppp2r2b, Tmem158, Kif19a, Filip1, Itgb3bp, Mvp, Camk1d, Dux, Ift70a1, Ttc12, Inpp5a, Vwa5b2, Serpine1, Kif1a, Huwe1, Tomm34, Ptpra,
Tmcc3, Csf2rb, Tmem145, Pcgf2, Fam111a, Txnl4b, Cep135, Zswim3, Irak1bp1, Qsox2, Hinfp, Tsc22d1, Gpam, Txndc9, Ncstn, Map1a, Fbxo48, Gpr25, Ifi44l, Atad2, Slc31a1, Ermp1, Ift140, Crip2, Reep4,
Txndc15, Kitl, Serpine2, Tesk1, Gm20489, Entpd5, Tpm1, Slc9a1, Ccl3, St3gal5, Rnf103, Tnnt3, Tex35, Mettl21c, Ighv1-24, Ndufaf1, Or56a4, Trav3-4, Neu3, Emc3, Ccny, Spc24, Plin3, Anapc16, Nhs,
Cbarp, Tbccd1, Zfyve27, Nrdc, Taf1a, Eif2s1, Bbx, Bbs7, Cdc42ep3, Fto, Fbxo22, Arhgap6, Rpgrip1l, Gbp11, Slc45a1, 2810408A11Rik, Igfbp5, Gon4l, Dgki, Slc25a29, Vps8, Ap3m2, Fbxo39, Pdxp, Gfap,
Msantd3, Gdpd2, Nrbf2, Smarce1, Kpnb1, Timm22, Dpf1, Inava, Ccnf, Wnt10a, Adgrf5, Bnip3, Pkp3, Pdgfb, Ndufa7, Zfp866, Kif21a, Prkn, Pou2f1, Klf11, Zfp511, Ago1, Igfbp7, Cap2, Ubtd2,
Spta1, Wrap73, Arpin, Oga, Clint1, Setd6, Cfl1, Gm20458, Timm21, Nrbp2, H2-T22, Elk1, Cad, H13, Rhog, Aunip, Mb, Spata3, Rprd1b, Smpd5, Rap1gds1, Ntn4, Washc4, Trmo, Ssbp4,
Sez6l, Podn, Upp2, Scamp2, Depp1, Kif20a, Nsmce3, Lats2, Gfer, Popdc3, Slfn8, U2af2, Map3k9, Bdnf, Clec2h, Ezh2, Eri3, Bola2, Chd1l, Enho, Traj16, Otp, Sox9, Btbd3, Trpm7,
Plpp5, Zcchc2, Thbs3, Acot1, Pkd2l1, Dctn1, Pigt, Dnah1, Nap1l5, Islr, Gbp6, Kmt5a, Mindy1, Fkbp6, Rrm1, Tmem74, Psma5, Sqor, Gm5134, A130057D12Rik, Trafd1, Gm10644, Tcaf1, Ccdc146, Rnf2,
Ntrk1, Stx8, Mrpl23, Sox13, Smg8, Wwp1, Sbds, Zfp91, Egfem1, Shprh, Bbs5, Anxa5, Otulinl, Dda1, Slc24a2, Rap2c, Il17rc, Paf1, Tmem170, Ppp1r16a, Tada2a, Rtkn, Wnk4, Tcte2, Cxcl1,
Ganab, Zbtb49, Eif1a, Thbs2, Rheb, Zcrb1, Thoc6, Camk1, Slc22a5, Mta2, Cyb561a3, Wdr13, Brox, Camkk2, Smu1, Rspo2, Irx3, Vangl2, Pcdh1, Rpa1, Uty, Rnf7l, Mrps11, Gng10, Tas2r105,
Stoml1, Ccdc93, Gpr88, Pnisr, Ost4, Mall, Avpi1, Tmed3, Fam50a, Cacna1a, Megf8, Elovl7, Apbb2, Alcam, Cct5, Steap4, Slc4a8, Efhd1, Tapbpl, Sall4, Por, Dock10, Trak1, Ppp5c, Desi1,
Dbndd2, Ssbp3, Acp1, Prag1, Hspbap1, Gchfr, Echs1, Nfkbia, Prss38, Irf5, Bdkrb2, Mrc2, Bms1, Frk, Neil2, Stn1, Ube2t, P2rx7, Rorb, Fam8a1, Prl2c2, Ints9, Tmtc4, Faf1, Kmt5b,
Laptm4a, Clec2e, Tpt1, Plekhg2, Mtr, Yipf1, Uros, Eif3a, Tmem164, Gm8113, Brsk1, Hnrnpf, Gbp9, Ahrr, Ube2k, Crtac1, Ramacl, Tyw5, Tmem128, Rpl7a, Fzd4, Nrsn1, Tbx21, Tnr, Itpkb,
Edf1, Leng8, Klc2, Hsf2, Gm3248, Htra1, Raph1, Ptch1, H1f0, Rdh14, Icosl, Bscl2, Erp27, Bmp5, Mtif3, Dock4, Ppm1b, Frmd3, Zeb1, Tex14, Mlf2, Rbmxl1, Ccsap, Erh, Ipp,
Abitram, Kctd15, Fam110d, P2rx3, Cox20, Slc25a45, Jade1, Samd1, Pithd1, Zfp874b, Polr3c, Trim59, Ppid, Stx11, Rusc1, Igll1, Ppargc1b, Tmem18, Ubxn4, Sdhaf4, Ttc39c, Ndufb4, Hook3, Fancd2, Rraga,
Nup205, Prcp, Smarcb1, Fam171a2, Gna12, Cpeb2, Glis2, Kdm5b, Ppfia4, Gm10797, Spg11, Tmbim7, Colgalt2, Pcp2, Fbxo2, Sgta, Zmat2, Mettl22, Nsmaf, Supt7l, Abhd18, Thnsl2, Zfp758, Klhdc8b, 9330161L09Rik,
H2ac7, Socs5, Sack1a, Fabp3, Akap12, Clec16a, 9030624G23Rik, Zfp36, Rai1, Stk35, Rsad2, Lrrc8a, Dicer1, Lnx1, Srm, Degs2, Cpa3, Ppp4r3b, Zfp367, Tubb5, Parl, Tesmin, Urod, Xlr, Map1b,
Gmfb, Iws1, Dnajc8, Snx8, Prkg1, Ift172, Snrpe, Nr1h3, Gm10717, Lgi4, Zfp976, Zfp273, Rbpjl, Il1rap, Cdk20, Mtss2, Mrpl18, Gnb3, Arglu1, Eipr1, Mettl13, Ulk3, Ggn, Frmd4b, E130114P18Rik,
Tjp1, Col2a1, Slc48a1, Spg7, 1700025B11Rik, Stk10, Zc3h10, Asap2, Zc2hc1a, Tprg1l, Ddx54, Wdr70, Cdk16, Smtn, Smarcd2, Mpi, Kash5, Cdc42bpa, H2ac22, Or1ad8, Shld1, Orc2, Rabl2, Dck, Tmem156,
Pkd1, Dbil5, Gm5111, Or10ac1, Dhdds, Dnal4, Phactr4, Tbc1d22b, Eci1, Wls, Zfp947, Upp1, Ppp4r4, Clptm1, Dcph1, Foxk1, Ednra, Fndc3a, Ankrd35, Grap, Plcxd1, Atpsckmt, Mphosph9, Atp6v0e, Gm11733,
Il17re, A930002H24Rik, Lrrc75b, Kctd7, Tubgcp6, Fibin, Zfp956, Llgl1, Cyb5d1, Snx6, Lrrc8c, Slc38a11, Mcoln1, Plekho2, Zfp804a, Tmsb4x, Poc5, 4930564D02Rik, Bcat1, Erp29, Sec24b, Slc10a4, Dph5, Cuta, Rab3il1,
Sirpa, Slc71a2, Phlda1, AA474408, Vav3, Cant1, Slc35e3, Greb1, Akap11, C2cd2l, Exosc2, Ptger1, Zswim5, Klf2, Ginm1, Pja1, Pcdhgb5, Dhx30, Smok2b, Iffo2, Usp21, Bri3bp, Sipa1l1, Ubxn11, Lrp6,
Trim67, Tnfrsf13b, Smad3, Edar, Nipa2, Sell, Gm14137, Hpdl, B4galt5, Csrp2, Ccdc40, G6pdx, Ctse, Zhx3, Aloxe3, Sema5b, Slc25a26, Efhc2, Ftsj1, Dchs2, Arv1, Flt4, Mfap3, Srsf11, Trappc14,
Tshz3, Casp1, Unk, Sp7, Rpl23, Blcap, Mrps30, Epha2, Drap1, Or52n20, Scrn2, Lcp2, Plcd4, Cracr2b, Gpr146, Timm29, Ccdc157, Tedc1, Pttg1, Nsmce2, Zkscan3, Mylip, Megf6, Bcorl1, Hfm1,
Gm49342, Ly6c2, Tmem43, Suco, Traj33, Cables2, Rgs4, Fez1, Zbtb37, Pigp, Ralb, Ephb2, Stx17, Otogl, Zbtb41, Cchcr1, Habp4, Tmppe, Ccn5, Zfp668, 4930404H24Rik, Mark3, Zfp938, Rbpms2, Igdcc3,
Smco2, Gps2, Chst10, Rab3d, Nmnat1, Scn1a, Mgl2, Fam222a, Acbd5, Rsrp1, Mdn1, Frem2, Greb1l, Slc8b1, Sinhcaf, Sntb2, Lyrm4, Or6b2b, Sbno1, Tmprss11f, Rasgrf1, Hsd17b14, Slc25a16, Krtap28-13, Dynlt4,
R3hdm2, Rfx2, Gtf2h4, Csmd3, Pycr1, Tmem242, Tekt5, Grip1, Xkr5, H2az1, Wtap, 2310061I04Rik, Fbxo40, H2aj, Nanp, Serpinb6a, Mfap3l, Rtcb, Plpp1, Cfap251, Stambp, Ercc5, Rhcg, Uqcr10, Mfsd11,
Slc35e4, Dhrs7b, Gm28557, Tamalin, Tmtc1, Mthfd1, Flcn, Slc25a12, Islr2, Mfap5, Limd2, Fbn1, Kctd5, Zfp239, Mtmr4, P2rx1, Rpl39, Tkt, Rhpn1, Csk, Mga, Lynx1, Chmp7, Trip4, Mt1,
Zfp692, Saal1, Cntnap5c, Ctla2a, Camkmt, Card6, Steap1, Mid1ip1, Zfp446, Pdzd7, Mterf1a, Epb41l4a, Hsd17b10, Pwwp3a, Thumpd2, Mgmt, Stard3, C2cd5, Atg2a, Glrx, Gm5468, Suv39h1, Sft2d2, Lrfn5, Alg5,
Zfp738, Arsg, Tfpi, Cst7, Mettl23, Mcts2, Slc40a1, Slc4a10, Jmjd1c, Mia2, Fzd8, Entrep2, Kcne4, Arpc1a, Nudcd3, Trps1, Inpp4b, Tuba3a, B3galt5, Serpina3b, Umps, Tspan4, Tfap4, S100a3, Pigx,
Ppp1r12c, Eps8l1, Ankrd13c, Crybb3, Fbxo38, Ppp1r11, Gusb, Strap, Sec24c, Mns1, Reep6, Ctxnd1, Zfp423, Gemin6, Ppp1r3e, Pglyrp1, Nbeal1, Syce2, Fes, Aar2, Itpa, Cd63, Bst2, Pole, Ttc5,
Eif3g, Sanbr, Arhgef9, Abcc4, Impdh1, Pcmt1, Fam149a, Inpp1, Lrrc46, Akr1a1, Nepn, Malt1, Rpl34, Ak9, Chmp2b, Ctsl, Ckap4, Cipc, Parvg, Nudt18, Camsap1, Ip6k2, Txnip, Gck, Ifi211,
Rell1, Oprd1, Gm9961, Gm20517, A2m, Metrn, R3hdm1, Alk, Kifbp, Dennd2b, Proc, Tmem115, Sfi1, Slc15a3, Rnase2a, Ano6, Spsb2, Grhl2, Scel, Fos, Lyrm9, Ybx3, Grcc10, Stpg2, Pjvk,
Ppp1r12b, Usp40, Mpv17l2, Polr3g, Aprt, Prkd2, Slc15a5, Aars2, Mrpl46, Acsl3, Ankrd2, Wnt8b, Tvp23b, Dennd2c, Dph3, Cfap97d1, Ing5, Galk2, Crtap, Clk4, Slc22a20, Map6d1, Gm9837, Ambra1, Nwd1,
Cd300lf, 4933415A04Rik, Ophn1, Zscan26, Plxna4, Afg2a, Sprtn, Ifit1bl1, Rpia, Cggbp1, Axin2, Pusl1, Tmem214, Dlec1, Nubp2, Stim2, Snapc4, Cfd, Bmyc, Ufsp2, Pianp, Scap, Tlr3, Utp11, Sec16a,
Micos10, Znhit3, Zfp365, S100b, Dact2, Calm1, Spink8, Ubac1, Or4a67, Kri1, Hmces, Nutf2, Igfbpl1, Bmal2, Fst, Nudt13, Clec12a, Limd1, Nxpe2, Ehd3, Sh3d19, Ubxn2b, Aimp1, Rars1, Mmp8,
Unc80, Capn2, Sh3bp5, Nanos1, Cul1, Lyn, Mybpc3, Cnot9, Snca, Ugt2b36, Srp19, Map3k15, Trem2, Gm9958, Gm20661, Tmem132b, Il6ra, Nsdhl, Nme2, Rtn4r, Uck2, Uqcrc1, Zfp40, Dzip3, Dis3l2,
Fam81a, Sclt1, Rbm41, Dxo, Cd81, Il1rl2, Klhdc8a, Pkp2, Elf5, Acsf2, Ppp1r3d, Kif11, Or4c126, Utp14a, Nmral1, Abcc1, Bag6, Sytl3, Stradb, Elof1, Entrep1, Smim19, Msl3, Lmna, Invs,
Nabp1, Psmb9, C1galt1, Dele1, Snrnp40, Wdr44, Gpr141, Drp2, Adrb3, Got2, Atr, Trak2, Lcp1, Nudt17, Cbfa2t2, Zfp324, Med7, Psca, Col10a1, Hemk2, Adam5, Ppp1r2, Sema6b, Trp53rka, Rtn4,
Stra6, Gm2a, Psme3ip1, Scube1, Aptx, Il1rn, Cabp7, Spsb4, Chka, Skor1, Cirbp, Pnma2, Rpl5, Sp2, Birc6, Gm28041, Ogfod1, Fitm2, Zfp57, Prkce, Csgalnact1, Pcsk7, Msl3l2, Dusp19, Pde5a,
Gpr132, Dph6, Mindy3, Ydjc, Ppdpf, Yju2b, Ptpn12, Gng13, B4galnt2, Surf6, Gca, Pan2, Prpf4b, Was, Ranbp6, Ifnlr1, Kank4, Calm3, Nek8, Fam186a, Emc10, Ptgis, Mrpl40, Fam78a, Nelfcd,
Adck5, Cxcr6, Atxn1l, Rps2, Nrp1, Bcl6, Bclaf3, Trappc4, Smarcad1, Krt15, Slc75a1, H3c2, Abcb9, Atp5f1a, Rpl18, Sparc, B430218F22Rik, Ranbp2, Actr6, Fndc11, Tfec, Slc20a1, Gm14403, Smim23, Eny2,
Ngly1, Mafg, Hacl2, Arhgef28, Rexo4, Srebf2, Ptcra, Rsph6a, Plekha5, Tenm4, Lrif1, Arhgef18, Gtse1, Ca12, Stoml2, Ephb1, Eif3l, Polk, Btbd10, Hyal5, Cnot7, Kntc1, Pcx, Samsn1, Lamtor2,
Gm20532, Slc13a5, Vps52, Rsl24d1, Bcap29, Pald1, Med26, Sod2, Atg9a, Abr, Runx2, Rpf1, Usp11, Ifih1, Lpl, D630036H23Rik, Vps53, Xpnpep3, Galp, Mfap1b, Ptk7, Ywhae, Srp68, Golt1b, Or4f4b,
Scara3, Zfp518b, Cln5, Ephb6, Osbpl10, Qpctl, Hpn, Ikzf2, Ankmy2, Rab11fip2, Dok2, Cimip5, Mfsd8, Snx1, Cavin3, Zfp619, Ikzf1, Ddx10, Csn1s2a, Osr2, Ilf3, Ghr, Zbtb39, Vwa8, Ugdh,
Zfp740, Tarbp2, Pdxdc1, Atp5pb, Erich2, 3110070M22Rik, Cideb, Gm26965, Pdcd11, Gpr137c, Nip7, Calhm6, Trim12c, Zfp280b, Arel1, Saxo2, Aif1l, Pinlyp, Pnpo, Prelp, Rmnd1, Rell2, Cuedc1, Tlcd1, Kcnt2,
Recql5, Pdcd6, Paip1, Vapa, Sec23ip, Mzt2, Ube2g2, Acsm2, Fam241b, Casp2, Keap1, Whrn, Hspa2, Csf1, Zfp251, Npl, Gm10188, Rabl6, Uqcc2, Atg16l1, Acer3, Ccdc185, Zfp282, Or8k32, Lss,
Cyc1, Stag2, Prelid2, Swap70, Fermt2, Hid1, Melk, 4930444P10Rik, Cops6, Sting1, Supt3, Ctbp2, Plekhj1, Arf5, Myh14, Tnfrsf9, Leo1, Fbxo34, Rc3h2, Dscc1, Gpc5, Adi1, Vmp1, Ppara, Tuba1a,
Mex3c, Crkl, Tfdp1, Stat6, Mis12, Ube2o, Man1c1, Zbed3, Lrrk2, Fgl2, Ascl5, Nup160, Large2, Gria2, Tmprss12, Akap3, Ext2, Dbnl, Mcrip1, Pi4ka, Tmem179, Mbd5, Tsen34, Nfib, Tbca,
Pdgfrl, Slc27a1, Fmo2, Rps12, Odad1, Afmid, Zfp663, Crygn, Cemip, Mcm6, Grhl1, Ltc4s, Dennd2a, Slc23a4, Zfp454, Spdl1, Cenpp, Atl2, Cmya5, Mapk8ip2, St3gal2, Ccni, Zfp429, Fbln2, Pcyt1a,
Trmt112, Map2k2, Surf2, Endog, Mphosph6, Edaradd, Twf1, Tle6, Apbb1ip, Mfsd6l, Prlhr, Map1lc3a, Mbnl1, Dedd, Ca5a, Siral2, Tbc1d16, Repin1, Aox4, Galr3, Wdr45b, Man1a2, Pon2, Zfp1008, She,
Unc5c, Gm10719, Aktip, Pcnx1, Msh3, Cab39, Relt, D930048N14Rik, Mus81, Snx27, Banf2, Gm20422, Otud1, Htr5a, Mtmr14, Morf4l2, Glce, Magee1, Arid4a, Adprm, Fbln7, Tmprss6, Mpdu1, Cdh13, Pigv,
Polr3d, Ptpn9, Lyrm7, Kcnc2, Cebpz, Glud1, Ppp1r13b, Col9a1, Spon2, Gab1, Smyd2, Zfp551, Agpat4, Preb, Ahsa1, Tsacc, Sval2, Cpeb3, Ormdl3, Cavin2, Supt4a, Atxn7l3, Lin9, Brf1, Rab6b,
Trpt1, Glb1l2, Slc43a3, Zdhhc17, Rasl12, Vps37d, Isg20, Pcdhb16, Apeh, Fastkd2, Emc1, Myo18a, Krt20, Cd59b, Nelfe, Zfp189, Abcd4, Flt1, Cyfip1, Pigq, Ndufaf4, Il17f, Cdk2ap2, Slc6a1, Arhgap19,
Id2, Pttg1ip, Strbp, Mrpl38, Zfp768, Ndufaf6, Slc12a8, Tmeff1, Ugcg, Slc4a4, Slc7a6os, Slc6a2, Rhox1, Drc7, Malsu1, Ube2f, Gnl2, Vps9d1, Mfn1, Ak3, Abca7, Akap13, Ndc1, Sf3b2, Cfap410,
Pik3c2g, Clcn4, Fancb, Otulin, Jph2, Dnaja1, Mbtps2, Clu, Kng1, Mthfd2l, Sertad4, Shox2, Vip, Ggct, Myef2, Ammecr1l, Mtdh, Dnajb4, Oscp1, Sema6d, Hdac9, Snx21, Zfp639, Wdtc1, Ddx31,
Ccdc107, Ppfia1, Derpc, Acad8, Lin54, Hecw2, Tmem86a, Gk2, Actn3, Lage3, Susd3, Focad, Gm6871, Zfp266, Snai1, Zbtb22, Nfe2l1, Nfix, Irak2, Flii, Eri2, Bmp2k, Sds, Nr1i3, Ltbr,
Kdg4, Slc30a2, Sdk1, Hspa12b, Syn1, Zcchc7, Tob2, Ccn2, Tmem109, Nr6a1, Ahi1, Ackr3, Etaa1, Atox1, Krtap3-2, Tgfb1, Zfp384, Skil, Hdx, Wdr73, Arhgap21, Acot11, Ugt1a1, Dzip1, Sdc1,
Cops9, 4930408O17Rik, Ift25, Cdc73, Zbtb11, Dock6, Nck1, D1Pas1, 2410002F23Rik, Myh9, Bub1b, Cd8b1, Gorab, Wipf1, Arid2, Mettl25b, Nr4a3, Cd200r4, Kctd12b, Pom121, Psenen, Rusf1, Yars2, Mcph1, Dsel,
Prss35, Trav16, Fanci, Lats1, Paqr8, Slc22a15, Trp53i13, Adra1a, Trim35, Agk, Hoxa11, Scin, Zc3h12a, Adprhl1, Gm10964, Sft2d1, 1700064H15Rik, Cntn4, Carnmt1, Map3k7, Rnf43, Usp32, Ankrd50, Mier1, Cthrc1,
Uqcr11, Rgs2, Lin7b, Snhg11, Armcx2, Mthfr, Itgb4, Rnf19a, Atn1, Bbc3, Jkamp, Arhgap25, Gpatch8, Fhl4, Akap8l, Abhd14b, Bmp2, Acadvl, Timeless, Hcn1, Bzw1, Lsm14b, Ssbp1, Rnf11, Ahcy,
Chchd2, Vamp8, Cavin1, Rnf215, Tmem70, Ly75, Ankrd13b, Gm12728, Akap8, Wdr11, Hrct1, Brdt, Tapbp, Hcfc1r1, Pagr1a, Wdr83os, Ism2, Ppil2, Glt6d2, Dek, Myo9b, Tefm, Arhgef1, Slc41a2, Vcl,
Anapc13, Mocs2, Osgin2, Kcnj16, Scly, Hmgb1, Hk1, Txn1, Dnajc19, Slc25a22, Maf, Kif5c, Gask1b, Maip1, Lrrc47, Tm9sf1, Apela, Zbtb4, Siae, Gnpnat1, Clybl, Zmiz1, B630019K06Rik, Gm10941, Tspan2,
Arhgef39, Otop2, Man2a2, Eprs1, Cdc42, Xab2, Hmbox1, Lancl3, Psd3, Cacna1b, Trim45, Echdc3, Ap5b1, Pyroxd2, Pag1, Zfp414, Ppp1r8, Gnb2, Ugt1a6a, Ccdc170, Zbtb26, Gpr173, Rad51ap2, Ahcyl1, Tsnax,
Elapor1, Stag3, Gm43720, Pole4, Fbp2, Pnliprp2, Rab37, Aaas, Cdo1, Lmo2, Izumo2, Brap, Ube2q1, Cdhr1, Sp1, Kdm6a, Clcnkb, Arhgef17, Masp1, Egr2, Cnpy4, Slc35d1, Zfp120, Brinp2, Sh3bgrl,
Ttll4, Phyhd1, Nlgn2, E130116L18Rik, Or8k16, 1700008P02Rik, Traj32, Hspb6, Trp53inp1, Calcrl, Ccdc71l, Ascl2, Snx24, Pwp2, Srrt, Cpm, Tnrc6b, Tektl1, Casz1, Tmem50b, Actr3b, Insl6, Acyp1, Trim7, Wdr12,
Rhou, 1700056E22Rik, Bpnt1, Tlr5, Ipo11, Usp42, Mrps17, Duox2, Spsb3, Ppm1f, Anxa2, Angptl8, Praf2, Prickle3, Armc1, Rtn2, Cenpc1, Dbr1, Efhb, Ccdc150, Cacna1c, Cip2a, Ppp1r3c, Grk6, Zfp759,
Gpat4, Meox1, Tm2d1, Sub1, Rpl36, Rap1a, Farsa, Rbm12b2, Mrpl2, Qki, Agfg2, Psmd12, Prdx4, Slu7, Smad2, Clip1, Bmp8b, Hif3a, Tmem67, Nfxl1, Afg3l2, Hdc, Fcrl1, Mrps5, Pigs,
Zswim2, Aipl1, Acaa2, Stk11ip, Riok3, H4c1, Oasl1, Plk4, Tmem234, Calr4, Alg14, Ppfia3, Tmem178, Rpl13, Arfrp1, Tmem19, Slc7a5, Cnp, Pde8b, Pstpip2, Ccdc47, Rnf31, Icam1, Tll1, Lrrc41,
Cep152, Smc1b, Dynlt2b, B3galnt2, Stxbp1, Apip, Dcaf4, Eml2, Slc67a2, Gins1, Dpp7, Mto1, Ankrd23, Fmc1, U2af1, Gm17268, Dnase2a, Bank1, Nsg1, Sec23a, Prex2, Brms1l, Cgnl1, Rit1, Zcwpw1,
Siva1, Bend6, Spred2, Enox1, Ufm1, Apobr, Rwdd2b, Catsper2, Nmt2, Prpf39, Myo7a, Nudt9, Vmn1r4, Arf1, Rnf26, Ighj1, Trmt13, Th, Ap1b1, Plk2, Med14, Armc5, Vpreb3, Rdh13, Prr11,
Fam20c, Sephs2, Ppp1r9a, 9030612E09Rik, Zgrf1, Chrng, Abhd13, Comt, Erbb3, Psrc1, Or8k53, Snupn, Avil, Epop, Edem1, Net1, 5330417H12Rik, Cebpa, Best2, Pld3, Snw1, 4930455H04Rik, Rsph14, Zmynd19, Rbm15,
Slc7a2, Ly9, Zmym4, Snrnp27, Sun3, St6galnac4, Prrc2c, Ralbp1, Prlh, Tspyl2, Adgrl3, Cnot6l, Sgo1, Arfgap3, I0C0044D17Rik, Slc13a1, Drgx, Gpr156, Slc25a53, Fasn, Or6c70, Map3k1, Gtf3c4, Cyp2a12, Rp2,
Chn2, Slamf6, Or14a256, Stk16, Fam3b, Hhat, Drc8, Serpinb3d, Pcsk5, Dgkz, Slc60a2c, Siglecg, Med12, Cgas, Or6f2, 4933406P04Rik, Jak2, Gm20518, Acox2, Fbxl18, Tmem11, Mchr1, Ccdc9, Phospho2, Ncdn,
Nefm, Rpl35a, Cox10, Zkscan16, Trpm4, Plagl1, Ddias, Krt87, Cnnm4, Fancm, Lmnb1, Triml2, Nudt16l1, Med11, Olfml3, Gpr3, Zfp960, Gm10308, Ctnna3, Plxna1, Usp18, Hsp90aa1, Adamts10, Them6, Syk,
Akap14, Vps18, Gm27021, Csdc2, Cyp20a1, Cul4a, Slc25a25, Hook1, Nphs2, Ptbp3, Vars2, Smc5, Iqce, Kcnu1, Sart1, Rpl19, Zfp54, Mast1, Tubb3, Hjurp, Itgb5, Immp2l, Dcp1a, Rgs7bp, Prkab2,
Rbm38, Tgs1, Pla2g5, Ttll8, Hdgfl2, Ormdl1, Pcdhb21, Galt, Ryr2, Cacnb2, Rhob, Dpep1, Wdr26, Shroom3, Mmut, Acp2, Araf, Agrn, Tmed4, Ptprf, Neu1, Ssh2, Cox6a1, Ppp2ca, Vcf1,
Nlrc3, Ccnb1, Cfap61, Rassf1, Cftr, Adss1, Clec1b, Traip, Tmem39b, Rprml, Ypel2, Smim1, Ggps1, Adh5, Polr3k, Rrp12, Herc4, Sdhb, Smad9, Cstdc4, Tspyl5, Pgm5, Ppp4c, Rbm47, Mrm2,
Tsr3, Cfap65, Krt82, Aars1, Mageb18, Trpa1, Ptprj, Trim39, Cfh, Fkbp15, Coq8b, Rnf44, Lrrc8b, Rtca, Smpd4, Apmap, Taf7, Tex264, Lrrc49, Gm10699, Acvrl1, Hmgn1, H2bc14, Mettl15, Scn3a,
Abat, Gm12258, Crmp1, Dock5, Cplx2, Prkch, Pdzd9, Stk36, Ppp1r1b, Serpinb8, Lyplal1, Nolc1, Plcb1, Pomgnt1, Nhlrc2, Marchf9, Zfp949, Rpl31, Pgp, Gas2, Prss23, Esrp1, G6pc3, Sco1, Nudt4,
Phkg2, Lyrm1, Zfx, Cracr2a, Thyn1, Srgn, Orai3, Bend5, Suclg1, Necap2, Hexb, Hif1a, Csrnp2, Bhlhb9, Szrd1, Eif4e3, Trit1, Yipf4, Pex3, Psme2, Il6, Msto1, Itga3, Zdhhc4, Zdhhc3,
Dnal1, Nptn, Rrbp1, Bmp8a, Hmgb3, Xrcc4, Fads3, Trim30d, Ptger4, Ascl4, Ak5, Akap9, Troap, Gcfc2, Ogdhl, Pogz, Sult2b1, Babam2, Pde11a, Capn10, Ppp2r1a, Josd1, Zfyve21, Slc22a23, Mpzl1,
Zfp975, Nbl1, Adprh, Cnih3, Fam124a, Upk1b, Pwwp3b, Tbk1, Casp6, Aftph, Tex10, Zfp142, Mrpl39, Proser2, Gorasp2, Itgav, Ptpn14, Khnyn, Jmy, Hnrnpul1, B3galt6, Xpo7, Cpne4, Zmym3, Smarcc2,
Ccdc91, Napsa, Or9i16, Ei24, Enox2, Naa12, Frmd5, Trip10, Uba52, Rnf146, Mapk8ip1, Eme2, Usp14, Cyb561d1, Ldha, Idua, Ppig, Pitrm1, Npcd, Pdcd7, Nod1, Sccpdh, Sgip1, Rad51d, Fam124b,
Tmem170b, Gm4861, Oser1, Tollip, Galnt4, Plod2, Idh3b, Ngrn, Timm17b, Psmb5, Erc2, Dnm1l, Mapre2, Ca9, Tmem177, Lin37, Zbtb20, Coa4, Dop1b, Pex11g, Fam234b, Cpsf1, Hexim2, Sae1, Abtb2,
Plin5, Umad1, Dpy19l3, Glra1, Chic1, Sgms2, Stt3a, Frg2f1, Gm9936, Ercc6, Tmem139, Arl2bp, Ptges, Slc16a5, Steap3, Svop, Prnp, Gcdh, Insig1, Pygm, Srd5a3, Fanca, Tusc1, Hk3, Syt13,
Rcsd1, Eef1a1, Slc7a11, Six5, Ap3s1, Gm9922, Slc25a11, Ccnq, Nexn, Bud31, Rab1a, Arhgap18, Smlr1, Acaca, Ccz1, 4933427D06Rik, Atp6v0c, 4930524J08Rik, Mamstr, Brip1, Zbtb6, Cdiptos, 4930583I09Rik, Sparcl1, Rps11,
Brd8, Fbln1, Sbk2, Gm20390, Thoc7, Cdk12, Zmat3, Hdgf, Ttll3, Etfb, Dok4, Ago2, Cyp4f13, Nipal2, Meig1, Ptprr, Shc4, Zfyve9, Ccdc186, Dusp7, Hexd, Krtap15-1, Kansl1, Me1, CN725425,
Rnf128, Rab20, Plekhm3, Oacyl, Zkscan4, Dkc1, Dpysl3, Prc1, Matcap1, Tbx20, Rnf10, Traj38, Fcsk, Slc35b3, Gtf3c5, Tesk2, Mrpl28, Hsd17b6, Gm28042, Vash1, Cd83, Zfp119a, Acsm4, Clock, Tpd52,
Zfp507, Zmat5, Phf11, Rnf214, Ccl8, Dynlt3, Adam8, Hmcn1, Ablim3, Acly, Gpr108, Lhx9, Mthfd2, Ciao2a, 9130008F23Rik, Pbx4, Wfs1, Cpsf2, Trim34a, Pidd1, Mef2d, Baiap2, Pdia3, Septin12, Pate14,
Btn1a1, Cdk17, Peg10, Yap1, Tigd4, Dab2ip, Ndufaf7, Cfap157, Acyp2, Tpcn1, Aldh1b1, Slc35h1, Nfatc2ip, Cox7a1, Rflnb, Rasl10a, Dchs1, Cnnm3, Ubl3, Slc29a4, Aarsd1, Celsr1, Abca12, E2f3, Cdkal1,
Tial1, Wwtr1, Gdf7, Tcea1, Nit2, Eif2b5, Uqcc4, Nkiras1, Zfp811, Dnajc7, Aig1, Bcam, Cabin1, Msx1, P2rx6, Rcn1, Zfp719, Gsto2, Abcg3, Cpa4, Cpped1, Fam47e, Pepf, Ctps2, Slf2,
Fntb, Foxn1, Cdc42se1, Trpv3, Lsm4, Gas2l3, Omt2a, Miga2, Rasal1, Smarcc1, Rab1b, Ctsa, H2ac11, Pip4k2b, Pzp2, Gm11042, Ap4m1, Cacng2, Uckl1, Cpsf3, Cactin, Hmga2, Epc2, Rnaseh2b, Rpp25l,
BC106179, Kcnk5, Ctso, Enpp4, Ap5m1, Cox6b1, Klhdc7a, Pde9a, Slco1a6, Ttc39d, Dlc1, Exosc8, Mif, Pofut2, Sptlc3, Tbc1d10c, H1f2, Tshz1, Emc4, Dctn4, Zfp952, Kremen1, Me3, Aldh9a1, Rps20,
Psg16, Mettl8, Grhpr, Phc2, Nek10, Map3k3, Hpse, Igbp1, Rassf5, Carmil2, Mcm10, Arhgef6, Clip3, Igf1r, Jak1, Nr1d2, Mtrr, Plxnb2, Cenps, Slc35a2, Eif1ax, Ormdl2, Tars2, Tspan15, Gna14,
Pde7a, Mavs, Banp, Fbxo5, Arrb1, Gpx7, Zfp566, Zfp26, Itpk1, Cdc34, Slirp, Irak3, Slc35a4, Usp5, E030025P04Rik, Zdhhc20, Zpr1, Sos1, BC051142, Rhbdd3, Glcci1, Apoc2, Sec61a1, Snx12, Slc47a1,
Alkbh3, Hspa12a, Pphln1, Ubald1, Slc20a2, Nckap1l, Fbxl7, Fbxo11, Bivm, Psma2, Adm, Plag1, Thra, Prss43, Man2b2, Itih5, Trip12, Vps37b, Mien1, Ect2l, Lrp2bp, Dagla, Herc1, Txn2, Pid1,
Uchl3, Fbxo30, Stfa3, Erp44, Cacfd1, Uaca, Cer1, Zfp787, Copb2, Ces2g, Gpr107, Radil, Polr3a, Vcpkmt, Cyhr1, Tdrd1, Agtr1a, Mapk3, Ptges3, Tfcp2, Emx2, Iglj3p, Pik3c2a, Fnta, Clvs1,
Nostrin, Fzd9, Dok6, Bcl2a1d, Asah2, Zfp503, Prodh, Adipor1, Yeats2, Garin5a, Slc5a4b, Adam33, Rtel1, Zmpste24, Fstl1, Ndufa3, Tada2b, Hars2, Pbx1, Ccdc61, Itgb1bp1, Gins2, Csmd1, Ankrd42, Gzmm,
1700010I14Rik, Bean1, Diaph2, Adra1d, Zfpl1, Zfp963, Pole2, Commd1, Dusp1, Lipt2, Bpifc, Gfra4, Pkd2l2, Chid1, Tmprss11g, Ring1, Alkbh1, Cct3, Rhod, Pnkp, Gfpt1, Plgrkt, Trbj1-2, Cldn20, Ggnbp2,
Fkbp1b, Rbm39, Cyth3, Zfp532, Hpse2, Cda, Rhobtb2, Slc37a2, Prkd3, Commd10, Cdan1, Gpm6a, Il13ra1, Aifm2, Sart3, Trp53inp2, Chrm1, Nr1h4, Crcp, Dtd2, Akip1, Rab8a, Snapc1, Psen1, Nufip2,
Camk2n1, Ivd, Lrp5, Ccdc162, Atg10, Clec10a, Arpp19, Chic2, Adipor2, Lratd2, Snai2, Rad52, Tmem42, 9430015G10Rik, Arhgap4, Mast4, Trim2, Pank3, Rps27a, Ptp4a2, Nptx1, Slc5a11, Ccdc136, Sfmbt2, Fez2,
Dhodh, Tor2a, Or9s13, Fam174a, Top6bl, Vkorc1, Kif18a, Ero1b, Crls1, Myl4, Pwp1, Dpm2, Map3k12, Brca2, Necab3, Cyb561, Gjc1, Nmbr, Prx, Gm37240, Slc12a3, Ap3d1, Cntln, Alyref, Tradd,
Dhx37, Trim12a, Sptssb, Cntnap2, Nup42, Ttll1, Zdhhc21, Fry, Acy1, Atg3, Pacs2, Atp8b2, Lins1, Ccdc86, Mfsd2b, Brf2, Nherf2, Hipk3, Zfp593, Map3k6, Adora2b, Adcy8, Cdc42bpg, Tax1bp3, Mtfmt,
Dnhd1, Zc3h15, Il12a, Uhrf2, Txndc2, Fundc2, Lalba, Skp1, Nap1l4, Trim65, Lzic, Lpin1, Chrna1, Clmp, Tnnt2, Cnn2, Vps37a, Traf7, Alg10, Trir, Mnat1, Fbxl6, Kdm4c, Myo1d, Arl11,
Mtg1, Gm20449, Nectin3, Cox5b-ps, Pex26, Cib3, B9d2, Col12a1, Rbl1, Gm10306, Cacna2d2, Hip1, Slc68a1, Ago4, Pip5k1a, Krt80, Dram2, Pigb, Hars1, Yif1b, H1f4, Cacnb3, Adam19, Dazl, Cenpe,
Rab25, Zbtb45, Dlgap5, Kti12, Lemd1, Naa25, Atp5mf, Arl15, Creb3l4, Ddx39a, Mog, Lyset, Lrrc71, Serpina3f, Sec22b, Il2rb, Gspt2, Pkd2, Cntn2, Mtfp1, Cdsn, Mllt10, Frmd6, Tut4, Arhgef2,
Efcab9, Cdk10, Epha3, Pcm1, Hcst, Sec24a, Rnf8, Mapk8, Fam216a, Med10, Svbp, Mea1, Vezf1, Rbm27, Atp13a1, Zfp202, Pias4, Dpf3, Tex16, Prss51, Dnajc3, Bcas2, Nsd3, Ahnak2, Ankrd52,
Ankrd45, Lzts3, Cst3, Bin1, Atp6v0a4, Prr16, Hexim1, Tnik, Sco2, Xpo6, Eef1b2, Pgf, Tmem268, Clk1, Pmaip1, Zfp583, Orc3, Slc25a42, Slc10a7, Gm10277, 1810049J17Rik, Ccdc66, Ccdc68, Vmn2r17, Hspa9,
E130208F15Rik, Msh2, Tekt3, Tmprss9, Siah1b, Rhno1, Ndufb6, Gm14548, Hmga1, Ptpn3, Enpp5, Pgpep1, Epb41l3, Hap1, Ccdc102a, Ca2, Mkrn2, Nkain4, Chd8, Gm20696, Nek3, Gipc2, Minpp1, Myo9a, Cstdc5,
Pilrb1, Hypk, Zfp974, Pabir1, Rabepk, Ecsit, Card19, Traf3, Met, Rnf139, Pou5f1, Zfp444, Stk3, Prss12, Txndc11, Pou2af3, Sema4d, Oxct1, Pcdhga7, Cimap1c, Tcf12, Bmp1, Rps23, Ihh, Arhgap39,
Zfp950, Pcdhga3, Ncf1, Nipsnap2, Slc7a6, Ptpn4, Asf1b, Kdelr1, Tceal9, Prmt7, Rnf123, Wfdc21, Mpp4, Caps2, Plvap, Ncln, Rps9, Ak8, Tab1, Entpd1, Hpgd, Arl1, Ptpn5, Prps1, Cfp,
Rbm5, Sec14l1, Robo2, Asah1, Wdr37, Sfrp2, Samm50, Ube2h, Commd6, Erich6, Bloc1s6, Micall1, Irf1, Fbxl12, Enkur, Mcrs1, Tmem240, Ddx60, Patz1, Gabra3, Sumf1, Fryl, Tmem91, Mapk1ip1l, Oxsr1,
Crbn, Shisa6, Fam167a, Cutc, Ttc39a, Kpna4, Dock1, Luc7l2, Vamp4, Setdb2, Pyroxd1, Ube2l6, Gdf2, Triqk, Col5a3, Tmx3, Sowahd, Tmem203, Mlycd, Ttk, Rnf220, Spout1, Robo3, Tbcc, Adamts4,
Lgr5, Gclm, Nvl, Amot, Serpinb10, Plcd3, Irgm2, Lcn10, Relb, Traj4, Ccdc25, Zfp689, Gm3625, Tmem184c, Cpsf4l, Zfand3, Ppp1r16b, Ido1, Commd8, Pcdhgc3, Gne, Zfp146, Lrrcc1, Grb10, Mrps31,
Pcp4, Poldip3, Slc22a17, Tbc1d12, Krtap13-22, Aldh8a1, Tasp1, Wsb2, A230052G05Rik, Gpn2, Ccnyl1, Pitpnb, Abcd1, Rpl3, Pym1, Kcnma1, Dph2, Rbm14, Ube2j2, Neurod2, Bcat2, Aqp1, Erc1, Zfp820, Cd53,
Negr1, Stard3nl, Carhsp1, Inpp5d, Fancf, Znrf2, Trappc2b, Cstb, Tpm2, Ssr4, Card14, Ccn3, Cfap206, Cbx2, Pinx1, Dnai1, Kat6b, Rcbtb2, Dhrs9, Tmpo, Tatdn2, Trip6, Sema7a, Zfp524, Itgal,
Mroh2a, Pbk, Rab5c, Vmn1r25, Vps13c, Whamm, Sla2, Zfp994, Tmem167, Ehmt2, Klk8, Ip6k1, Gatad2a, Fhit, Sec61b, Hr, Bcdin3d, Ppp2r3c, Zmym5, Elmo3, Smc1a, Mrpl35, Lamc3, Adck1, Dlgap2,
Cct7, Wars2, Ric1, Prune2, Stx7, Cdca5, Vwa3b, Cdca3, Eif3k, Smim5, Rab21, Lpcat2, Polr2a, Alg6, Zfp112, Tiam2, Cpne5, Zfp493, Polr2c, Ap2b1, Rspo3, Lrp3, Bahcc1, Syt8, Gm9978,
Cyb561d2, Klf16, Fbxo4, Bag2, Zfr2, Wdr89, Clpb, Usp45, Marcks, Acox3, Gan, Jund, Or8g50, Eif2s3y, Xrcc5, Borcs8, Crlf2, Gpr75, Col6a3, Dop1a, Nsun3, Pkmyt1, Ctla2b, Cd244a, Alyref2,
Ccdc163, Chn1, Emd, Ube4b, Clspn, Prrc2b, Spats2l, Gatad2b, Faah, Mrtfa, Ccn4, Sdhc, Sys1, Fuca2, Maml2, Inha, Gsk3a, Zfyve28, Cd160, Xrcc1, Myo1c, P3h3, Polh, Rab31, Hsdl1,
Tpp2, Sphk1, Cmah, Cybc1, Katnal1, Gmppb, Rnf126, Crot, Ivns1abp, Hspa4l, Tlr12, Insl3, Tlcd3a, Crybg2, Kif2c, Alg3, Nfyc, Bub1, Has1, Pink1, Chtf8, Acox1, Ccdc190, Rnf122, Atmin,
Pm20d2, Fahd1, Gzme, Brme1, Scamp4, Gm7008, Ankib1, Ikzf5, Scd1, Igsf6, Fhip2a, Adat3, Celf1, Pgap6, AB124611, Mas1, Trnau1ap, Chek2, Otud6b, Chmp5, Cfap70, Sod3, Dtx3, Sugp1, Tmem14c,
Zfp82, Mbl1, Rbsn, Mb21d2, Alpk2, Mios, Lsm12, Ubap2, Cfap20dc, Eif5a, Phlda3, Hoxa4, Rab4a, Pclaf, Pak1ip1, Or2r11, Dnmt3b, Sar1b, Ddx6, Rft1, Cluh, Art3, Psmb7, Chsy3, Trbv12-1,
Lsm10, Tor3a, Rps17, Gpr155, Ccdc6, Rrn3, Adam15, Sdk2, Aen, Colgalt1, Cct6b, Psat1, Lancl2, Ttll9, Pak2, Smc6, Zcchc24, Naa50, Atxn7l1, Espl1, Satb2, Pak3, Gpr37, Sdc3, Tmem161a,
Polr2i, Tmem186, Gsc, Garnl3, Nes, Gskip, Tspan6, Tmem154, Actrt2, Zfp267, Nxt1, Stc1, Ntng2, Snx30, Gtsf1, Ttc39b, Kctd13, Megf10, Prob1, Ado, Atp1a1, Gtf3c1, Scamp1, Tardbp, Cenatac,
Slc38a4, Tp63, Rigi, Slco4c1, Eif3j1, Ctxn1, Ccdc167, Ghrl, Tbl3, Insyn1, Tm2d2, Aldh18a1, Pdp2, Nab1, Boc, Pkm, Tbc1d24, Phykpl, Haus7, Slc23a2, Ripply1, Fam135a, Slc25a35, Rad9b, Evc,
Tac1, Itgb8, Rcan2, Mnt, Smndc1, Zfp61, Tifa, Nat2, Igkv6-15, Ift81, Slx4ip, Rae1, Zc2hc1b, Ripor1, Ehbp1, Ticam1, Mipol1, Tmem222, Zfp428, Gtf2h5, Hyal3, Prdx1, Nol3, Mcl1, Kbtbd11,
Tnfsf8, Donson, Ptgr3, Airim, Nup93, Polr2e, Spc25, Ess2, Ubxn7, Laptm5, Pdzd4, Hes6, Dolk, Pfdn1, Ppil3, Phf8, Rrm2, Gm5148, Pex12, Metrnl, Mrpl53, Capn7, Fbxl9, Nmu, Srp9,
Acsbg3, Mrpl42, Hyou1, Spata24, Adgrg3, Atp7a, Arhgap27, Kiaa0100, Gpc6, Tsr1, Rbm4b, Lin7c, Rnf39, Papss1, Orai2, Ash1l, Nlrp1a, Tom1, Dusp22, Zmym2, Atp5f1e, Frmd4a, Selenoi, Cog8, Cacybp,
Frzb, Xkr6, Fam53c, Ttpal, Gda, Dolpp1, Enpp1, Cyp4f14, Patl1, C1s1, Rasa1, Snrpd1, Sumo1, Atp6v0a2, Zfp958, Ftdc1, Rad23b, Tnpo3, Atp6v1d, Spata2l, Sfswap, Ccl7, Upk3bl, Padi2, Ubr2,
Prkag2, P2ry14, Wbp1l, Orai1, Fam78b, Bicc1, Cenpx, Twist1, 3425401B19Rik, Camk2d, Gm8369, Tk1, Cog3, Ticrr, Ntmt2, Egfl7, Taf1c, Ttc19, Atp1b3, Ifi205, Dnah7b, Fas, Mxi1, Ptprn2, Crat,
Rrp36, Ccdc28b, Tti1, Gabbr1, Prrg2, Tmem144, Prrc1, C1d, Mtres1, Taf10, Ltbp1, Arid1b, Plpp6, Hoxa10, Slc30a1, Nit1, Rpl10, Mrps18a, Tomm7, Rpa3, Tfb2m, Vamp5, Gbp5, Cbl, Plekhh3
